# hereditary spastic paraplegia 78

Organism: Mus musculus
Source: Alliance of Genome Resources disease annotations
Evidence codes: IEA electronic annotation

A hereditary spastic paraplegia characterized predominantly by spasticity and muscle weakness of the lower limbs that has material basis in homozygous or compound heterozygous mutation in the ATP13A2 gene on chromosome 1p36.13.

Associated genes (1):
- Atp13a2 (ATPase type 13A2): implicated via orthology, IEA based on ATP13A2 (Hsa)

Identifier: DOID:0112348
Synonyms: AUTOSOMAL RECESSIVE SPASTIC PARAPLEGIA TYPE 78; spastic paraplegia 78 autosomal recessive; SPG78
Parent terms: is a autosomal recessive disease; is a hereditary spastic paraplegia
